Gene set: 18199711-Table4
Species: Homo sapiens
Database: Harmonizome dataset GeneSigDB Published Gene Signatures
Study: PMID:18199711
Link: http://genesigdb.org/genesigdb/signaturedetail.jsp?signatureId=18199711-Table4
Set type: PubMedID
Association: gene-PubMedID associations by PubMedID of publication reporting gene signature
Measurement: association by data aggregation

Genes (8):
- SOX5 (SRY-box transcription factor 5)
- HOXD1 (homeobox D1)
- EFNB3 (ephrin B3)
- CEACAM1 (CEA cell adhesion molecule 1)
- TRADD (TNFRSF1A associated via death domain)
- ID4 (inhibitor of DNA binding 4)
- EIF4A3 (eukaryotic translation initiation factor 4A3)
- SUPT5H (SPT5 homolog, DSIF elongation factor subunit)
